Organism: Homo sapiens
Source: Probes & Drugs

Targets (13):
- TSHR (thyroid stimulating hormone receptor): biochemical pActivity 5.0
- APEX1 (apurinic/apyrimidinic endodeoxyribonuclease 1): biochemical pActivity 4.65
- NFKB1 (nuclear factor kappa B subunit 1): biochemical pActivity 5.05
- ALDH1A1 (aldehyde dehydrogenase 1 family member A1): biochemical pActivity 5.4
- KDM4E (lysine demethylase 4E): biochemical pActivity 4.5
- BLM (BLM RecQ like helicase): biochemical pActivity 4.45
- HPGD (15-hydroxyprostaglandin dehydrogenase): biochemical pActivity 4.45
- MAPT (microtubule associated protein tau): biochemical pActivity 4.75
- PMP22 (peripheral myelin protein 22): biochemical pActivity 4.07
- CYP3A4 (cytochrome P450 family 3 subfamily A member 4): biochemical pActivity 4.7
- EGFR (epidermal growth factor receptor): inhibitor
- CYP1A2 (cytochrome P450 family 1 subfamily A member 2): biochemical pActivity 5.4
- NPSR1 (neuropeptide S receptor 1): biochemical pActivity 4.9

Compound: TYRPHOSTIN 1
